Apoptosis suppressors, FerrDb: gene and evidence
Organism: Homo sapiens

HSPD1: GOBP: negative regulation of apoptotic process [HSPD1 inhibits Apoptosis; go]
NKX2-5: GOBP: negative regulation of apoptotic process [NKX2-5 inhibits Apoptosis; go]
PDX1: GOBP: negative regulation of apoptotic process [PDX1 inhibits Apoptosis; go]
SMG9: GOBP: negative regulation of apoptotic process [SMG9 inhibits Apoptosis; go]
TRIAP1: GOBP: negative regulation of apoptotic process [TRIAP1 inhibits Apoptosis; go]
HMGA2: GOBP: negative regulation of apoptotic process [HMGA2 inhibits Apoptosis; go]
PIK3CB: GOBP: negative regulation of apoptotic process [PIK3CB inhibits Apoptosis; go]
BCL10: GOBP: negative regulation of apoptotic process [BCL10 inhibits Apoptosis; go]
ARHGAP10: GOBP: negative regulation of apoptotic process [ARHGAP10 inhibits Apoptosis; go]
SIX4: GOBP: negative regulation of apoptotic process [SIX4 inhibits Apoptosis; go]
EGFR: GOBP: negative regulation of apoptotic process [EGFR inhibits Apoptosis; go]
ABL1: GOBP: negative regulation of apoptotic process [ABL1 inhibits Apoptosis; go]
AURKB: GOBP: negative regulation of apoptotic process [AURKB inhibits Apoptosis; go]
BCL3: GOBP: negative regulation of apoptotic process [BCL3 inhibits Apoptosis; go]
GPX1: GOBP: negative regulation of apoptotic process [GPX1 inhibits Apoptosis; go]
PTRH2: GOBP: negative regulation of apoptotic process [PTRH2 inhibits Apoptosis; go]
LRP6: GOBP: negative regulation of apoptotic process [LRP6 inhibits Apoptosis; go]
POU3F4: GOBP: negative regulation of apoptotic process [POU3F4 inhibits Apoptosis; go]
SLC25A31: GOBP: negative regulation of apoptotic process [SLC25A31 inhibits Apoptosis; go]
CD28: GOBP: negative regulation of apoptotic process [CD28 inhibits Apoptosis; go]
NUAK2: GOBP: negative regulation of apoptotic process [NUAK2 inhibits Apoptosis; go]
LEP: GOBP: negative regulation of apoptotic process [LEP inhibits Apoptosis; go]
TFAP2B: GOBP: negative regulation of apoptotic process [TFAP2B inhibits Apoptosis; go]
OSR1: GOBP: negative regulation of apoptotic process [OSR1 inhibits Apoptosis; go]
PIM3: GOBP: negative regulation of apoptotic process [PIM3 inhibits Apoptosis; go]
